Cell type: Macrophages, Adipose
Species: Homo sapiens
Database: singleCellBase
Subtypes: Macrophage polarization
Papers: Single-cell analysis of Human adipose tissue identifies depot and disease specific cell types
Tissue: Adipose

Markers, PMID 32066997 (1):
- CD68 (CD68 molecule)

Markers, PMID 32066997 (4):
- CD36 (CD36 molecule (CD36 blood group))
- LIPA (lipase A, lysosomal acid type)
- LPL (lipoprotein lipase)
- FABP4 (fatty acid binding protein 4)

Markers, PMID 32066997 (2):
- FOLR2 (folate receptor beta)
- KLF4 (KLF transcription factor 4)
